Organism: Danio rerio
Source: FishEnrichr library GO Biological Process GeneRIF Predicted zscore
Set type: genes predicted for the term from their co-expression with genes already linked to it

Genes (90):
acvrl1 bcl2a calcrla cd180 cd2ap cebpa creb3l2 crispld2 csf3a ctsk cxcl11.1 cxcl18b cxcl8a cxcl8b.1 cybb ddit3 dpt dusp6 egfra egr1 enpp1 entpd1 fn1b fosab fosl2
fzd2 gadd45ba gna12a grna havcr1 hmox1a ifi30a igf2b il1b il4 il4r.1 il6st irf7 irf8 jdp2b klf2b klf6a lepa ltbp3 lyn m6pr mafba mcamb mmp14b mmp2
mpeg1.1 msna nocta optn osr1 p4ha2 pdgfrb piezo1 pitpnaa pmaip1 ptges ptpn6 rap1b rgs2 rhoua sdc4 serpine1 slc20a1b slc7a7 snx5 socs3a spi1b spry4 srgap2 sting1
swap70b tcf21 tfpi2 tgfb1a tlr1 tlr5a tlr5b tmsb4x tnfa tnfb tnfrsf1a trpv1 tspan36 vegfaa xbp1

Gene list: B cell proliferation (GO:0042100)
